# GO0001077 rna polymerase ii binding in positive regulation of transcription

Organism: Homo sapiens
Source: miEAA, miRWalk GO mature

microRNAs (134):
hsa-let-7a-5p, hsa-let-7b, hsa-let-7b-5p, hsa-let-7c, hsa-let-7c-5p, hsa-let-7d-5p, hsa-let-7e, hsa-let-7e-5p, hsa-let-7f-5p, hsa-let-7g, hsa-let-7g-5p, hsa-miR-1-3p, hsa-miR-101-3p, hsa-miR-103a-3p, hsa-miR-106b-3p, hsa-miR-107, hsa-miR-10a-5p, hsa-miR-10b-5p, hsa-miR-122-5p, hsa-miR-124-3p, hsa-miR-125a-5p, hsa-miR-125b-5p, hsa-miR-1260b, hsa-miR-128-3p, hsa-miR-1285-3p,
hsa-miR-129-2-3p, hsa-miR-129-5p, hsa-miR-130a-3p, hsa-miR-130b-3p, hsa-miR-130b-5p, hsa-miR-132-3p, hsa-miR-133a-3p, hsa-miR-133b, hsa-miR-135b-5p, hsa-miR-137-3p, hsa-miR-138-5p, hsa-miR-145-5p, hsa-miR-148b-3p, hsa-miR-149-5p, hsa-miR-150-5p, hsa-miR-151a-5p, hsa-miR-155-5p, hsa-miR-15a-5p, hsa-miR-15b-5p, hsa-miR-16-5p, hsa-miR-17-5p, hsa-miR-181a-5p, hsa-miR-182-5p, hsa-miR-183-5p, hsa-miR-185-5p,
hsa-miR-186-5p, hsa-miR-18a-3p, hsa-miR-18a-5p, hsa-miR-191-5p, hsa-miR-192-5p, hsa-miR-197-3p, hsa-miR-199a-5p, hsa-miR-199b-5p, hsa-miR-19b-3p, hsa-miR-203a-3p, hsa-miR-204-5p, hsa-miR-20a-5p, hsa-miR-20b-5p, hsa-miR-21-5p, hsa-miR-211-5p, hsa-miR-212-3p, hsa-miR-214-3p, hsa-miR-215-5p, hsa-miR-218-5p, hsa-miR-22-3p, hsa-miR-221-3p, hsa-miR-222-3p, hsa-miR-223-3p, hsa-miR-23a-3p, hsa-miR-23b-3p,
hsa-miR-24-3p, hsa-miR-25-3p, hsa-miR-26a-5p, hsa-miR-26b-5p, hsa-miR-27a-3p, hsa-miR-296-3p, hsa-miR-29b-3p, hsa-miR-29c-3p, hsa-miR-302b-3p, hsa-miR-30a-3p, hsa-miR-30b-5p, hsa-miR-30c-5p, hsa-miR-30d-5p, hsa-miR-32-5p, hsa-miR-320a-3p, hsa-miR-324-3p, hsa-miR-324-5p, hsa-miR-328-3p, hsa-miR-331-3p, hsa-miR-335-5p, hsa-miR-339-5p, hsa-miR-33a-5p, hsa-miR-340-5p, hsa-miR-34a-5p, hsa-miR-34b-3p,
hsa-miR-34b-5p, hsa-miR-34c-5p, hsa-miR-370-3p, hsa-miR-374b-5p, hsa-miR-375-3p, hsa-miR-380-5p, hsa-miR-421, hsa-miR-423-5p, hsa-miR-424-5p, hsa-miR-449a, hsa-miR-450a-5p, hsa-miR-454-3p, hsa-miR-484, hsa-miR-485-5p, hsa-miR-503-5p, hsa-miR-504-5p, hsa-miR-519c-3p, hsa-miR-605-5p, hsa-miR-608, hsa-miR-612, hsa-miR-615-3p, hsa-miR-625-5p, hsa-miR-629-5p, hsa-miR-7-5p, hsa-miR-760,
hsa-miR-765, hsa-miR-766-3p, hsa-miR-877-3p, hsa-miR-92a-3p, hsa-miR-93-3p, hsa-miR-96-5p, hsa-miR-98-5p, hsa-miR-99a-5p, hsa-miR-99b-5p
